Organism: Mus musculus
Source: miEAA, GO Annotations indirect mature

microRNAs (9):
- mmu-miR-5101
- mmu-miR-24-3p
- mmu-miR-466l-5p
- mmu-miR-340-5p
- mmu-miR-466k
- mmu-miR-132-3p
- mmu-miR-145a-5p
- mmu-miR-466d-5p
- mmu-miR-466i-5p

microRNA set: cellular response to corticotropin-releasing hormone stimulus (GO:0071376)
